# decreased cell adhesion in foregut

Organism: Xenopus laevis
Source: Xenbase phenotype annotations

A decreased occurrence of cell adhesion in foregut.

Genes whose perturbation gives this phenotype (2):
- fzd7.L (frizzled class receptor 7 L homeolog): morpholino injection PMID:23562607
- fzd7.S (frizzled class receptor 7 S homeolog): morpholino injection PMID:23562607

Identifier: XPO:0141346
